Organism: Homo sapiens
Source: Gene Ontology annotations
Aspect: biological process
Evidence codes: IEA electronic annotation; ISS sequence or structural similarity

Genes annotated directly (2):
- SYT11 (synaptotagmin 11): involved in, ISS (regulates transport of CYBB; occurs in macrophage; regulates transport of LAMP1; occurs in macrophage); IEA
- ZDHHC5 (zDHHC palmitoyltransferase 5): involved in, IEA

GO term: positive regulation of protein localization to phagocytic vesicle
Any process that activates or increases the frequency, rate or extent of protein localization to phagocytic vesicle.
Identifier: GO:1905171
Synonyms: positive regulation of protein localisation in phagocytic vesicle; positive regulation of protein localisation to phagocytic vesicle; positive regulation of protein localisation to phagosome; positive regulation of protein localization in phagocytic vesicle; positive regulation of protein recruitment to phagosome; up regulation of protein localisation in phagocytic vesicle
Parent terms: is a positive regulation of protein localization; is a regulation of protein localization to phagocytic vesicle
Regulates: positively regulates protein localization to phagocytic vesicle
